Organism: Saccharomyces cerevisiae S288C
Source: Saccharomyces Genome Database phenotype annotations

Genes whose perturbation gives this phenotype (2):
- HXT5 (hexose transporter HXT5): null, classical genetics PMID:20854260
- PCK1 (phosphoenolpyruvate carboxykinase PCK1): null, classical genetics PMID:32104690

Phenotype: chemical compound accumulation: decreased (glucose)
Parent terms: is a chemical compound accumulation: decreased
